Demeclocycline
Homo sapiens, Harmonizome dataset CTD Gene-Chemical Interactions

Tetracycline which lacks the methyl substituent at position 7 and in which the hydrogen para- to the phenolic hydroxy group is substituted by chlorine. Like tetracycline, it is an antibiotic, but being excreted more slowly, effective blood levels are maintained for longer. It is used (mainly as the hydrochloride) for the treatment of Lyme disease, acne and bronchitis, as well as for hyponatraemia (low blood sodium concentration) due to the syndrome of inappropriate antidiuretic hormone (SIADH) where fluid restriction alone has been ineffective. (Chemical Entities of Biological Interest Ontology, CHEBI_4392)

Link: http://ctdbase.org/detail.go?type=chem&acc=D003707
Set type: chemical
Association: gene-chemical associations by manual literature curation
Measurement: association by literature curation

Genes (3):
IL1A IL6 TNF
